SECRETIN
Homo sapiens, Probes & Drugs

Targets (4):
- VIPR2 (vasoactive intestinal peptide receptor 2): agonist; biochemical pActivity 5.3
- SCTR (secretin receptor): agonist; biochemical pActivity 9.7
- VIPR1 (vasoactive intestinal peptide receptor 1): agonist; biochemical pActivity 5.8
- ADCYAP1R1 (ADCYAP receptor type I): agonist; biochemical pActivity 4.5
